Organism: Homo sapiens
Source: Gene Ontology annotations
Aspect: biological process
Evidence codes: IDA direct assay; IEA electronic annotation

Genes annotated directly (4):
- XRCC6 (X-ray repair cross complementing 6): involved in, IEA
- FXYD2 (FXYD domain containing ion transport regulator 2): involved in, IEA
- FBP1 (fructose-bisphosphatase 1): involved in, IEA
- AKR1B1 (aldo-keto reductase family 1 member B): involved in, IDA PMID:8435445

GO term: cellular hyperosmotic salinity response
Any process that results in a change in state or activity of a cell (in terms of movement, secretion, enzyme production, gene expression, etc.) as a result of detection of, or exposure to, an increase in the concentration of salt (particularly but not exclusively sodium and chloride ions) in the environment.
Identifier: GO:0071475
Synonyms: cellular response to hyperosmotic salt stress
Parent terms: is a hyperosmotic salinity response; is a cellular response to salt stress; is a cellular hyperosmotic response
